Organism: Homo sapiens
Source: Human Phenotype Ontology gene annotations

Genes with this phenotype in their diseases (1):
- IDH1 (isocitrate dehydrogenase (NADP(+)) 1): Metaphyseal chondromatosis with D-2-hydroxyglutaric aciduria (ORPHA:99646, frequent)

Phenotype: Metaphyseal chondromatosis of femur
Identifier: HP:0030295
Parent terms: is a Metaphyseal enchondromatosis
